SLC36A2 (Homo sapiens): relations recorded in MSigDB transcription factor motif sets

SLC36A2 has its expression controlled by CBFA2T2; CBFA2T3; CEBPA; FOXO4; GATA1; GATA3; HSF1; PDX1; RUNX1; STAT4; TP53; VDR.